Gene list: R3B(WBbt:0008399)
Species: Caenorhabditis elegans
Database: WormEnrichr library Anatomic Associations WormBase 2018
Set type: genes associated with an anatomical structure

Genes (29):
- nphp-4 (uncharacterized protein)
- mab-20 (Semaphorin-2A)
- bbs-5 (BBSome complex member bbs-5)
- osm-12 (BBSome complex member bbs-7)
- mab-3 (Protein male abnormal 3)
- atp-2 (ATP synthase subunit beta, mitochondrial)
- arl-13 (ADP-ribosylation factor-like protein 13B)
- bbs-8 (Tetratricopeptide repeat protein 8)
- nphp-1 (Nephrocystin-1-like protein)
- che-2 (WD_REPEATS_REGION domain-containing protein)
- osm-9 (Ion transport domain-containing protein)
- ldb-1 (LIM domain-binding protein 1;LIM interaction domain-containing protein)
- arl-6 (ADP-ribosylation factor-like protein 6)
- klp-6 (Kinesin-like protein)
- osm-5 (Intraflagellar transport protein 88 homolog)
- lov-1 (Location of vulva defective 1)
- stam-1 (Signal transducing adapter molecule 1)
- unc-130 (Forkhead box protein unc-130)
- mec-6 (Mechanosensory abnormality protein 6)
- che-13 (Intraflagellar transport protein che-13)
- eat-20 (Abnormal pharyngeal pumping eat-20)
- gly-2 (Alpha-1,6-mannosylglycoprotein 6-beta-N-acetylglucosaminyltransferase)
- bbs-1 (BBSome complex member BBS1)
- mab-21 (Protein male abnormal 21)
- cwp-5 (Coexpressed With Polycystins)
- ins-2 (putative insulin-like peptide beta-type 2)
- pkd-2 (Polycystin-2)
- sop-3 (Mediator complex subunit 1;Mediator of RNA polymerase II transcription subunit 1.1)
- bbs-2 (BBSome complex member bbs-2)
